UBE2E3
Homo sapiens, miEAA, NPInter mature

microRNAs (107):
hsa-miR-100-5p hsa-miR-103a-2-5p hsa-miR-105-3p hsa-miR-106a-3p hsa-miR-106b-3p hsa-miR-1251-5p hsa-miR-1253 hsa-miR-125a-3p hsa-miR-1283 hsa-miR-1286 hsa-miR-1297 hsa-miR-142-3p hsa-miR-143-3p hsa-miR-144-3p hsa-miR-150-3p hsa-miR-151a-3p hsa-miR-16-1-3p hsa-miR-16-2-3p hsa-miR-17-3p hsa-miR-183-3p hsa-miR-186-3p hsa-miR-187-3p hsa-miR-18a-3p hsa-miR-18b-3p hsa-miR-195-3p
hsa-miR-205-3p hsa-miR-2052 hsa-miR-20a-3p hsa-miR-20b-3p hsa-miR-216a-3p hsa-miR-2276-3p hsa-miR-26a-2-3p hsa-miR-26b-3p hsa-miR-28-3p hsa-miR-3064-3p hsa-miR-31-3p hsa-miR-3127-5p hsa-miR-3132 hsa-miR-3133 hsa-miR-3139 hsa-miR-3145-3p hsa-miR-3163 hsa-miR-3183 hsa-miR-32-3p hsa-miR-323a-3p hsa-miR-33a-3p hsa-miR-340-5p hsa-miR-3529-5p hsa-miR-362-3p hsa-miR-367-3p
hsa-miR-3681-3p hsa-miR-369-3p hsa-miR-374a-3p hsa-miR-374b-3p hsa-miR-379-3p hsa-miR-380-3p hsa-miR-411-3p hsa-miR-4253 hsa-miR-4289 hsa-miR-4303 hsa-miR-4307 hsa-miR-4325 hsa-miR-4327 hsa-miR-450b-3p hsa-miR-4770 hsa-miR-488-3p hsa-miR-489-3p hsa-miR-493-3p hsa-miR-495-3p hsa-miR-497-3p hsa-miR-499a-3p hsa-miR-500a-3p hsa-miR-500b-5p hsa-miR-501-3p hsa-miR-502-3p
hsa-miR-513b-5p hsa-miR-519d-3p hsa-miR-520d-3p hsa-miR-524-3p hsa-miR-526b-3p hsa-miR-548a-3p hsa-miR-548e-3p hsa-miR-548f-3p hsa-miR-548g-3p hsa-miR-548m hsa-miR-548u hsa-miR-556-3p hsa-miR-5590-3p hsa-miR-562 hsa-miR-581 hsa-miR-586 hsa-miR-593-3p hsa-miR-599 hsa-miR-6088 hsa-miR-617 hsa-miR-625-3p hsa-miR-645 hsa-miR-651-5p hsa-miR-655-3p hsa-miR-7-2-3p
hsa-miR-708-3p hsa-miR-764 hsa-miR-885-3p hsa-miR-888-3p hsa-miR-889-3p hsa-miR-9-3p hsa-miR-93-3p
